# PMC7657662 F3

Organism: Homo sapiens
Source: Enrichr library PFOCR Pathways 2023
Set type: genes read from a pathway figure of a published paper
Resource: https://pfocr.wikipathways.org/

Genes (9):
- FES (FES proto-oncogene, tyrosine kinase)
- SDHA (succinate dehydrogenase complex flavoprotein subunit A)
- SDHAF1 (succinate dehydrogenase complex assembly factor 1)
- SDHAF2 (succinate dehydrogenase complex assembly factor 2)
- SDHAF3 (succinate dehydrogenase complex assembly factor 3)
- SDHAF4 (succinate dehydrogenase complex assembly factor 4)
- SDHB (succinate dehydrogenase complex iron sulfur subunit B)
- SDHC (succinate dehydrogenase complex subunit C)
- SDHD (succinate dehydrogenase complex subunit D)

Study: PMC7657662
